ZNF518B (zinc finger protein 518B)
Homo sapiens, ChEA3 tissue library, brain

Content: genes co-expressed with the factor in samples of this tissue

Co-expressed genes (300):
CSNK1A1, THUMPD1, EIF4E, TMEM33, SRSF6, ETNK1, ZNF286A, ARID2, SAR1A, ARF6, PAFAH1B2, BAG4, AEBP2, PTBP2, LDHAL6CP, PPP1CB, CAPZA1, TLK1, MRPL42, RP11-572P18.1, TBL1XR1, PPP6R3, ANKRD10, LCLAT1, TECRL,
WTAP, DCLRE1C, TGFBR1, STRN3, HTRA4, TRA2A, RO60, LDHB, OCLN, PAN3, TMEM41B, MAPK1IP1L, WDR48, TRAPPC3L, DCUN1D4, MMS22L, RP4-635E18.9, MORF4L1, LINC02898, RDH16, TMEM209, EYS, PHIP, DPYSL2, POGLUT1,
ZNF451, ARHGAP15, FAM76A, ANP32E, CALM2, BNIP3L, CNOT9, STMN1, TOR1AIP2, SET, AKR1B15, SUGT1, CTC-359D24.3, CASP2, RIMKLB, MAP1B, AP002962.1, MIER1, IGDCC4, SBNO1, THRAP3, ACSM2A, KLHL28, RP11-646I6.3, CTD-2554C21.2,
RP11-153M7.3, CFAP69, PCMTD1, DDX5, PTEN, TSC22D2, ORC4, MTPAP, NXNL2, PDS5B, C1orf56, TPH2, TOB1, C18orf54, GNAI3, ZNF286B, ADNP, SRGAP2C, SLC5A1, PARP15, ALPK1, HTN1, SLFN12L, SLX4IP, NHSL1,
ZNF292, TRIM59, LSM12, TIGD1, MARCKS, PSMA4, ALG10B, CYSLTR1, CBX5, RP11-453N18.1, ENAH, HTN3, PPIP5K2, FAM171B, HBP1, ZNF644, SRSF10, XRRA1, SEC22B, BCLAF1, NUP155, SSR1, CHP1, FANCM, EFCAB3,
TMEM182, INO80D, PIAS1, POTEC, RAP2C, RP11-124L9.2, NFIA, AASS, PPP1R12A, FAM117B, TEX35, MCOLN3, UBA6, AL023806.1, PDCD4, PSMA2, KIF20B, ASB4, RP11-749H20.3, CACUL1, C6orf62, SRSF3, FNIP1, AKAP13, DYNAP,
DCP2, ZC3H11D, MCTP2, SSBP2, RP11-157L3.11, CXADR, NUP107, REXO1L1P, CHD1, RP1-76C18.1, GADL1, SKIDA1, ARX, SLC22A25, CCNC, SPATA6L, THOC2, MDM4, TASOR, WNK3, ARID4A, HNRNPH1, SLC6A20, DELEC1, ZNF124,
RRM1, CKS2, BARD1, IQCF3, MORC4, DAAM1, CAPZA2, DDX3Y, FOXG1, REV3L, CHD9, DCUN1D1, C9orf72, AL365202.1, ZFX, SLC35F1, MARCHF6, RSPRY1, CBR4, XRCC4, H3-3B, RAD21, SOX11, PUS7L, KIR3DX1,
TSPAN6, TCAF2, RP11-307A17.2, SNRPGP10, EPPIN, ERO1A, NUSAP1, PDE6A, ACSM2B, SINHCAF, BAZ2B, PSMB5, ANKRD20A19P, ITGB3BP, SKIL, RIF1, C3orf70, N4BP2L2, RPL7, G2E3, PAPOLA, ADH4, CTCFL, RP11-568K15.1, CDK1,
PGGT1B, SYNE2, EYA3, MTF2, INTS6, TIA1, EFHC1, SLC30A7, FBXO48, GALR1, ZNF562, SLC39A9, POGZ, UBE2W, ZFHX4, NUDT19, SLC39A10, PCMTD2, ABCC9, RP11-460G11.2, KCNE4, ASTN2, PCDHA4, EIF2S3, TP53BP1,
ERGIC2, WEE1, GLYATL1, OPHN1, ASB3, ANKLE1, SREK1, TFPI, ORC3, YWHAZ, UBA3, CREB5, RP11-203I2.2, CTD-2301A4.3, CSTF1, UBE2G1, SMC2, TCF4, CCNB2, CNOT2, RANBP17, MED23, REST, RP11-113D6.10, ZIC2,
RGPD5, ZNF22, DENND4C, FABP2, PRDM14, CCDC14, COPB1, BZW1, NPAP1, SDCBP, FMO5, TSPYL1, BNIP2, STON2, IAH1, TNFRSF9, CLK1, RNF217, TMEM212, HCAR1, FCRL5, DMTF1, PARPBP, LCOR, OPN1SW
